Relations of Homo sapiens NEK3 in curated interaction databases, through Pathway Commons

NEK3 interacts with ANAPC5 (BioGRID) [PMID 36736316]; BPGM (IntAct/BioGRID) [PMID 21988832]; CDC27 (BioGRID) [PMID 36736316]; CDCA8 (IntAct/BioGRID) [PMID 21988832]; CDK13 (IntAct/BioGRID) [PMID 26186194, 28514442, 33961781]; CPNE2 (IntAct/BioGRID) [PMID 28514442, 33961781]; CSN2 (BIND) [PMID 15618286]; EIF5A (IntAct/BioGRID) [PMID 32707033]; FTL (BioGRID) [PMID 33961781]; HDAC6 (BioGRID) [PMID 23703321]; KATNA1 (IntAct/BioGRID) [PMID 32707033]; KATNB1 (IntAct/BioGRID) [PMID 26929214, 32707033, 37689310]; NMNAT1 (IntAct/BioGRID) [PMID 21988832]; PARP1 (BioGRID) [PMID 35013556]; PRLR (BIND/IntAct/HPRD) [PMID 15618286]; RBM14 (IntAct/BioGRID) [PMID 32707033]; RETSAT (BioGRID) [PMID 36736316]; SON (IntAct/BioGRID) [PMID 32707033]; TMPO (IntAct/BioGRID) [PMID 32707033]; TNFSF8 (IntAct/BioGRID) [PMID 28514442, 33961781]; UBE2M (IntAct/BioGRID) [PMID 32707033]; VAV1 (HPRD) [PMID 15618286]; VAV2 (BIND/IntAct/HPRD) [PMID 15618286]; VSIG4 (IntAct/BioGRID) [PMID 26186194, 28514442, 33961781].